# 18722011-SuppTable2d

Organism: Homo sapiens
Source: Harmonizome dataset GeneSigDB Published Gene Signatures
Set type: PubMedID
Association: gene-PubMedID associations by PubMedID of publication reporting gene signature
Measurement: association by data aggregation

Genes (8):
- MUL1 (mitochondrial E3 ubiquitin protein ligase 1)
- CYLD (CYLD lysine 63 deubiquitinase)
- BRAP (BRCA1 associated protein)
- UBA1 (ubiquitin like modifier activating enzyme 1)
- USPL1 (ubiquitin specific peptidase like 1)
- MAP1LC3B (microtubule associated protein 1 light chain 3 beta)
- ELOC (elongin C)
- MEX3C (mex-3 RNA binding family member C)

Study: PMID:18722011
Link: http://genesigdb.org/genesigdb/signaturedetail.jsp?signatureId=18722011-SuppTable2d
